immunodeficiency 107
Homo sapiens, Alliance of Genome Resources disease annotations

A primary immunodeficiency disease that is characterized by the development of invasive and severe life-threatening infections with S. aureus affecting the skin and/or lungs and that has material basis in heterozygous mutation in the OTULIN gene on chromosome 5p15.

Identifier: DOID:0061076
Synonyms: IMD107
Parent terms: is a autosomal dominant disease; is a primary immunodeficiency disease; is a lung disease; is a Staphylococcal Infections
Evidence codes: IAGP association of genotype and phenotype

Associated genes (1):
- OTULIN (OTU deubiquitinase with linear linkage specificity): implicated, IAGP
